GO term: regulation of brood size
Species: Canis lupus familiaris
Database: Gene Ontology annotations
Description: Any process that modulates brood size. Brood size is the number of progeny that survive embryogenesis and are cared for at one time.
Identifier: GO:0060378
Parent terms: is a multi-multicellular organism process; is a multicellular organismal reproductive process; is a biological regulation
Aspect: biological process
Evidence codes: IEA electronic annotation

Genes annotated directly (1):
- SH3PXD2B (SH3 and PX domains 2B): involved in, IEA
